hereditary spastic paraplegia 90A
Drosophila melanogaster, Alliance of Genome Resources disease annotations

A hereditary spastic paraplegia characterized by motor impairment and progressive lower limb spasticity that has material basis in heterozygous mutation in the SPTSSA gene on chromosome 14q13.1.

Identifier: DOID:0070459
Synonyms: autosomal dominant spastic paraplegia 90A; SPG90A
Parent terms: is a autosomal dominant disease; is a hereditary spastic paraplegia
Evidence codes: IEA electronic annotation

Associated genes (1):
- CG34194 (uncharacterized protein): implicated via orthology, IEA based on SPTSSA (Hsa)
